Organism: Caenorhabditis elegans
Source: Alliance of Genome Resources disease annotations
Evidence codes: IEA electronic annotation

Associated genes (1):
- csq-1 (Calsequestrin): implicated via orthology, IEA based on CASQ2 (Hsa), Casq2 (Mmu)

Disease: catecholaminergic polymorphic ventricular tachycardia 2
A catecholaminergic polymorphic ventricular tachycardia that is characterized by autosomal recessive inheritance and has material basis in homozygous or compound heterozygous mutation in the CASQ2 gene on chromosome 1p13.
Identifier: DOID:0060676
Synonyms: CPVT2; CVPT2; ventricular tachycardia, stress-induced polymorphic 2; VTSIP2
Parent terms: is a catecholaminergic polymorphic ventricular tachycardia
